GO term: citrate metabolic process
Species: Sus scrofa
Database: Gene Ontology annotations
Description: The chemical reactions and pathways involving citrate, 2-hydroxy-1,2,3-propanetricarboxylate. Citrate is widely distributed in nature and is an important intermediate in the TCA cycle and the glyoxylate cycle.
Identifier: GO:0006101
Synonyms: citrate metabolism
Parent terms: is a tricarboxylic acid metabolic process
Aspect: biological process
Evidence codes: IBA biological aspect of ancestor; IEA electronic annotation

Genes annotated directly (3):
- ACLY (ATP citrate lyase): involved in, IEA
- ACO1 (aconitase 1): involved in, IBA; IEA
- CS (citrate synthase): involved in, IEA
